Gene list: GOBP_REGULATION_OF_MICROVILLUS_ASSEMBLY
Species: Homo sapiens
Database: MSigDB 2026.2.Hs, GO biological process
Description: regulation of microvillus assembly
Exact source: GO:0032534

Members (9):
ATP8B1 FSCN1 PODXL RAP1GAP RAP2A RAPGEF2 RAPGEF6 STK26 TNIK
